Organism: Homo sapiens
Source: CellMarker 2.0
Tissue: Liver
Condition: Hepatocellular Cancer

Marker genes (1):
- PROM1 (prominin 1): reported as CD133; experiment (PMID 33312759)

Cell type: Endothelial progenitor cell, Liver, Hepatocellular Cancer
Cell Ontology: CL:0002546
Papers: Efficacy and biomarker analysis of CD133-directed CAR T cells in advanced hepatocellular carcinoma: a single-arm, open-label, phase II trial. Oncoimmunology 2020 (PMID 33312759)
